Relations of Homo sapiens SFMBT1 in MSigDB transcription factor motif sets, through Pathway Commons

SFMBT1 has its expression controlled by CEBPA; FOXO4; TFDP1.